Organism: Homo sapiens
Source: ChIP-Atlas target genes
Method: ChIP-seq peaks within 1 kb of the transcription start site, averaged over public experiments; at most 1,000 genes are listed

Genes ranked by mean peak score (222):
SPATC1L, TMEM216, SP2, DNM2, TOM1L2, DRC3, EVI5L, SLC25A25, NAIF1, RAB5B, RFX1, PPP1R13L, POLR1G, ANKHD1-EIF4EBP3, ANKHD1, SP1, CIC, SLC35E2B, ZNF687, RBBP8NL, TRIB3, OSBP, LRCH4, FBXO24, BZW2,
ANKMY2, KHSRP, FAM53C, CDC25C, HNRNPL, PRMT1, ROBO1, NLK, CYTH2, FLAD1, TMEM60, PHTF2, G3BP1, ITGB2, MTRNR2L8, PWWP2A, PDXDC1, SLC35E2A, PRKCI, PNN, IGSF9, TRAF3IP3, PMVK, FRYL, S100A2,
FBXO33, DCAF7, MTRNR2L2, OGA, EIF2AK3, H4C15, H4C14, CDIPT, MAF1, SPRED2, TET3, KAT6B, CENPE, RPN2, MROH8, NFIB, KLK6, NDUFB1, CPSF2, GBA1, DUSP6, WDR74, H2AZ2, ATF7-NPFF, ATF7,
LSR, TBC1D10B, MYL11, ALDH3B2, AK2, HYAL2, SNRPE, KMT5C, H4C11, MAP3K9, ZNF654, CGGBP1, RHBDD3, EWSR1, IQCH, AAGAB, TMEM160, ZSWIM3, ACOT8, LSG1, DNAAF3, ELMO2, TBL1X, CENPA, DCTN4,
COQ8B, H4C12, LAMB3, STT3A, KCNMA1, RBM27, GFOD1, UTP18, MBTD1, TARDBP, HBP1, H4C3, STK35, GATAD2A, FRMD5, TCERG1, SMC3, SH3TC2, PAIP2B, RNF5, AGPAT1, H4C4, PARK7, TEPSIN, NDUFAF8,
FGF1, LRPPRC, RHOBTB2, ANKRD13A, PPM1B, POLG, FLCN, CCDC61, RAB11B, ATP8A1, OARD1, ULK4, NFATC2IP, ZNF219, ZNF143, BAIAP2, ALKBH7, TOX4, RAB2B, CUL2, KDM4B, COMMD6, MAP2K3, WASF2, IFT52,
CDON, CNOT10, NFKBIA, TOM1, DOHH, S100A16, RXRA, ACYP2, PGC, NR6A1, H4C2, PLA2G4B, PSIP1, GPR108, SHKBP1, FKBP3, COX6C, ASH1L, ABHD2, MEIS1, PHRF1, PPM1L, IFT27, CENPN, ANKRD22,
ZBTB38, ERP27, KRT16, AXL, CUEDC1, CDK16, FAM227B, DTWD1, DOK7, BCL6, TRIB1, HDAC2, CDCA7L, SIRT4, SYN3, UBE2B, H2BC13, H2AC13, CDKL3, ATG16L2, IFI16, ATP5F1B, TBC1D17, HNRNPC, AKT1S1,
NWD1, ERCC1, ZNF281, NEBL, LCN2, CARD8, RNF43, YJU2, TMEM260, DNMT1, PPCDC, MCC, USP39, H4C5, CPA4, C2orf68, COL12A1, STIP1, GRHL2, NALCN, APOBEC3H, WRAP53

Factor: BCL9 (BCL9 transcription coactivator)
